Organism: Homo sapiens
Source: miEAA, GO Annotations indirect mature

microRNAs (182):
hsa-miR-103a-3p, hsa-miR-106a-5p, hsa-miR-106b-5p, hsa-miR-107, hsa-miR-1205, hsa-miR-1238-3p, hsa-miR-124-3p, hsa-miR-1253, hsa-miR-1261, hsa-miR-1269a, hsa-miR-1269b, hsa-miR-1275, hsa-miR-1286, hsa-miR-1288-3p, hsa-miR-1296-5p, hsa-miR-1301-3p, hsa-miR-133a-3p, hsa-miR-133b, hsa-miR-155-5p, hsa-miR-17-5p, hsa-miR-1827, hsa-miR-190a-3p, hsa-miR-1910-3p, hsa-miR-1911-3p, hsa-miR-192-3p,
hsa-miR-192-5p, hsa-miR-194-5p, hsa-miR-195-5p, hsa-miR-199a-5p, hsa-miR-19a-3p, hsa-miR-19b-3p, hsa-miR-200b-3p, hsa-miR-200c-3p, hsa-miR-203a-3p, hsa-miR-208a-5p, hsa-miR-208b-5p, hsa-miR-20a-5p, hsa-miR-20b-5p, hsa-miR-24-3p, hsa-miR-2467-3p, hsa-miR-26b-5p, hsa-miR-27a-3p, hsa-miR-27b-3p, hsa-miR-28-5p, hsa-miR-30a-5p, hsa-miR-3139, hsa-miR-3140-3p, hsa-miR-3160-3p, hsa-miR-3201, hsa-miR-328-3p,
hsa-miR-335-5p, hsa-miR-338-5p, hsa-miR-340-5p, hsa-miR-34a-5p, hsa-miR-34b-5p, hsa-miR-34c-5p, hsa-miR-3609, hsa-miR-3612, hsa-miR-3690, hsa-miR-375-3p, hsa-miR-376c-3p, hsa-miR-377-5p, hsa-miR-378a-3p, hsa-miR-378b, hsa-miR-378c, hsa-miR-378d, hsa-miR-378e, hsa-miR-378f, hsa-miR-378h, hsa-miR-378i, hsa-miR-3924, hsa-miR-3973, hsa-miR-422a, hsa-miR-423-5p, hsa-miR-4257,
hsa-miR-4277, hsa-miR-4281, hsa-miR-429, hsa-miR-4310, hsa-miR-4418, hsa-miR-4426, hsa-miR-4434, hsa-miR-4446-3p, hsa-miR-4463, hsa-miR-4468, hsa-miR-4477b, hsa-miR-4487, hsa-miR-4492, hsa-miR-4498, hsa-miR-4505, hsa-miR-4514, hsa-miR-4515, hsa-miR-4516, hsa-miR-4517, hsa-miR-451a, hsa-miR-4525, hsa-miR-4645-5p, hsa-miR-4647, hsa-miR-4662b, hsa-miR-4665-5p,
hsa-miR-4673, hsa-miR-4691-5p, hsa-miR-4692, hsa-miR-4695-5p, hsa-miR-4700-3p, hsa-miR-4710, hsa-miR-4722-5p, hsa-miR-4723-5p, hsa-miR-4731-5p, hsa-miR-4740-5p, hsa-miR-4768-3p, hsa-miR-4786-3p, hsa-miR-4791, hsa-miR-4796-3p, hsa-miR-490-3p, hsa-miR-5001-5p, hsa-miR-5004-3p, hsa-miR-5010-5p, hsa-miR-5011-5p, hsa-miR-5047, hsa-miR-509-3-5p, hsa-miR-509-5p, hsa-miR-515-5p, hsa-miR-5186, hsa-miR-5193,
hsa-miR-519d-3p, hsa-miR-519d-5p, hsa-miR-519e-5p, hsa-miR-520g-3p, hsa-miR-520h, hsa-miR-526b-3p, hsa-miR-526b-5p, hsa-miR-539-5p, hsa-miR-548ah-5p, hsa-miR-556-5p, hsa-miR-558, hsa-miR-5680, hsa-miR-5695, hsa-miR-5698, hsa-miR-5703, hsa-miR-5787, hsa-miR-580-3p, hsa-miR-584-3p, hsa-miR-6085, hsa-miR-6086, hsa-miR-6165, hsa-miR-619-3p, hsa-miR-625-5p, hsa-miR-627-3p, hsa-miR-637,
hsa-miR-650, hsa-miR-6504-3p, hsa-miR-651-3p, hsa-miR-6511a-5p, hsa-miR-6516-5p, hsa-miR-656-3p, hsa-miR-660-3p, hsa-miR-665, hsa-miR-670-3p, hsa-miR-6749-3p, hsa-miR-6753-5p, hsa-miR-6792-3p, hsa-miR-6807-5p, hsa-miR-6814-5p, hsa-miR-6825-5p, hsa-miR-6870-5p, hsa-miR-7-5p, hsa-miR-708-5p, hsa-miR-7106-5p, hsa-miR-7111-5p, hsa-miR-7156-3p, hsa-miR-7157-5p, hsa-miR-762, hsa-miR-765, hsa-miR-766-5p,
hsa-miR-7843-3p, hsa-miR-7855-5p, hsa-miR-873-5p, hsa-miR-877-5p, hsa-miR-93-3p, hsa-miR-93-5p, hsa-miR-935

microRNA set: negative regulation of potassium ion transmembrane transport (GO:1901380)
